Organism: Homo sapiens
Source: Gene Ontology annotations
Aspect: biological process
Evidence codes: NAS non-traceable author statement

Genes annotated directly (2):
- GJA5 (gap junction protein alpha 5): involved in, NAS PMID:15044680; NAS PMID:21357845
- GJC1 (gap junction protein gamma 1): involved in, NAS PMID:21357845

GO term: SA node cell to atrial cardiac muscle cell communication by electrical coupling
The process that mediates signaling interactions between an SA node cardiomyocyte and an atrial cardiomyocyte by transfer of current between their adjacent cytoplasms via intercellular protein channels.
Identifier: GO:0086021
Synonyms: SA node cardiac muscle cell to atrial cardiac muscle cell communication by electrical coupling; SA node cardiomyocyte to atrial cardiomyocyte communication by electrical coupling; SAN cardiomyocyte to atrial cardiomyocyte communication by electrical coupling; sinoatrial node cardiomyocyte to atrial cardiomyocyte communication by electrical coupling
Parent terms: is a cell communication by electrical coupling involved in cardiac conduction; is a SA node cell to atrial cardiac muscle cell communication
